Set: PMC4070589-NIHMS573166-supplement-1.pdf-67-ZNF304 ZNF304
Species: Homo sapiens
Database: Enrichr library Rummagene transcription factors
Study: PMC4070589
Set type: gene sets mined from supplementary tables of open-access papers
Resource: https://rummagene.com/

Genes (58):
- CDH10 (cadherin 10)
- LTN1 (listerin E3 ubiquitin protein ligase 1)
- GRIK2 (glutamate ionotropic receptor kainate type subunit 2)
- CRB1 (crumbs cell polarity complex component 1)
- OR7A2P (olfactory receptor family 7 subfamily A member 2 pseudogene)
- ZNF91 (zinc finger protein 91)
- ZNF107 (zinc finger protein 107)
- PDE3B (phosphodiesterase 3B)
- AHNAK2 (AHNAK nucleoprotein 2)
- CCDC50 (coiled-coil domain containing 50)
- TTN (titin)
- NRXN1 (neurexin 1)
- DGKB (diacylglycerol kinase beta)
- ERBB4 (erb-b2 receptor tyrosine kinase 4)
- VCAN (versican)
- TTC21B (tetratricopeptide repeat domain 21B)
- PCDH9 (protocadherin 9)
- MYH2 (myosin heavy chain 2)
- CUBN (cubilin)
- LRP2 (LDL receptor related protein 2)
- ZNF729 (zinc finger protein 729)
- GRM3 (glutamate metabotropic receptor 3)
- ZNF208 (zinc finger protein 208)
- DMXL1 (Dmx like 1)
- BUB1B (BUB1 mitotic checkpoint serine/threonine kinase B)
- MAST4 (microtubule associated serine/threonine kinase family member 4)
- CEP350 (centrosomal protein 350)
- MUC6 (mucin 6, oligomeric mucus/gel-forming (gene/pseudogene))
- GPR39 (G protein-coupled receptor 39)
- MUC16 (mucin 16, cell surface associated)
- CDH1 (cadherin 1)
- USH2A (usherin)
- NRG3 (neuregulin 3)
- CCDC178 (coiled-coil domain containing 178)
- HEG1 (heart development protein with EGF like domains 1)
- ZNF99 (zinc finger protein 99)
- ATXN7 (ataxin 7)
- PRDM7 (PR/SET domain 7)
- SLC8A1 (solute carrier family 8 member A1)
- KIF13A (kinesin family member 13A)
- ZNF880 (zinc finger protein 880)
- FBXW7 (F-box and WD repeat domain containing 7)
- TMEM177 (transmembrane protein 177)
- ADAMTSL4 (ADAMTS like 4)
- UHRF1 (ubiquitin like with PHD and ring finger domains 1)
- ANK2 (ankyrin 2)
- VPS13D (vacuolar protein sorting 13 homolog D)
- PDHA2 (pyruvate dehydrogenase E1 subunit alpha 2)
- ORC5 (origin recognition complex subunit 5)
- NALCN (sodium leak channel, non-selective)
- ARID2 (AT-rich interaction domain 2)
- PRDM9 (PR/SET domain 9)
- FLNC (filamin C)
- CEMIP2 (cell migration inducing hyaluronidase 2)
- SPEF2 (sperm flagellar and cilia associated 2)
- FAT2 (FAT atypical cadherin 2)
- FSIP2 (fibrous sheath interacting protein 2)
- CDH12 (cadherin 12)
